Organism: Caenorhabditis elegans
Source: Gene Ontology annotations
Aspect: cellular component
Evidence codes: IBA biological aspect of ancestor

Genes annotated directly (1):
- pigv-1: part of, IBA

Further genes annotated to more specific terms (2):
- pigm-1 (GPI alpha-1,4-mannosyltransferase I, catalytic subunit)
- dpm-3

GO term: mannosyltransferase complex
A complex that possesses mannosyltransferase activity.
Identifier: GO:0031501
Parent terms: is a intracellular protein-containing complex; is a transferase complex
Child terms with annotated genes: dolichol-phosphate-mannose synthase complex (1); glycosylphosphatidylinositol-mannosyltransferase I complex (1)
